Organism: Homo sapiens
Source: miEAA, miRTarBase mature

microRNAs (7):
hsa-miR-20b-5p hsa-miR-93-5p hsa-miR-17-5p hsa-miR-375-3p hsa-miR-20a-5p hsa-miR-106b-5p hsa-miR-519d-3p

microRNA set: UXS1
